congenital bilateral aplasia of vas deferens from CFTR mutation
Homo sapiens, GenCC gene-disease validity submissions

Identifier: MONDO:0010178

Genes (1):
- CFTR (CF transmembrane conductance regulator): definitive (autosomal recessive, Natera)
